Cardiovirus Infections
Mus musculus, Rat Genome Database disease ontology annotations

Infections caused by viruses of the genus CARDIOVIRUS, family PICORNAVIRIDAE.

Identifier: DOID:9004531
Synonyms: Cardiovirus infection; Cardiovirus infectious disease
Parent terms: is a Picornaviridae Infections
Evidence codes: IEP expression pattern; IMP mutant phenotype; ISO sequence orthology

Genes annotated directly (7):
- Il33 (interleukin 33): IEP PMID:18552204
- Eif2ak2 (eukaryotic translation initiation factor 2-alpha kinase 2): IMP PMID:21636578
- Tnf (tumor necrosis factor): ISO from CTD PMID:10609881
- Ace2 (angiotensin converting enzyme 2): IEP PMID:19453650
- Rnasel (ribonuclease L (2', 5'-oligoisoadenylate synthetase-dependent)): IMP PMID:21636578
- Ifnar1 (interferon (alpha and beta) receptor 1): ISO PMID:27999109 | susceptibility, ISO PMID:27999109
- Pde12 (phosphodiesterase 12): ISO from CTD PMID:26055709
